# L-serine metabolic process

Organism: Candidozyma auris
Source: Gene Ontology annotations
Aspect: biological process
Evidence codes: IEA electronic annotation

The chemical reactions and pathways involving L-serine, the L-enantiomer of serine, i.e. (2S)-2-amino-3-hydroxypropanoic acid.

Genes annotated directly (2):
- CJI97_003863: acts upstream of or within, IEA
- CJI97_005307: acts upstream of or within, IEA

Further genes annotated to more specific terms (1):
CJI97_003156

Identifier: GO:0006563
Synonyms: L-serine metabolism
Parent terms: is a proteinogenic amino acid metabolic process
Child terms with annotated genes: L-serine biosynthetic process (1)
